NEURODEVELOPMENTAL DISORDER WITH HYPOTONIA, IMPAIRED SPEECH, AND BEHAVIORAL ABNORMALITIES
Homo sapiens, Rat Genome Database disease ontology annotations

This disease is characterized by global developmental delay apparent since infancy or early childhood, hypotonia with delayed motor development, impaired intellectual development with significant speech delay or absent speech, and variable behavioral abnormalities, such as autism, repetitive actions, or aggression.

Identifier: DOID:9002595
Synonyms: GNAI1-related condition; GNAI1-related disorder; NEDHISB
Parent terms: is a Neurodevelopmental Disorders; is a Muscle Hypotonia; is a speech disorder
Evidence codes: IAGP association of genotype and phenotype

Genes annotated directly (1):
- GNAI1 (G protein subunit alpha i1): IAGP from ClinVar; IAGP from OMIM; IAGP from ClinVar PMID:25741868
